GO term: sulfur compound biosynthetic process
Species: Caenorhabditis elegans
Database: Gene Ontology annotations
Description: The chemical reactions and pathways resulting in the formation of compounds that contain sulfur, such as the amino acids methionine and cysteine or the tripeptide glutathione.
Identifier: GO:0044272
Synonyms: sulfur compound anabolism; sulfur compound biosynthesis; sulfur compound formation; sulfur compound synthesis
Parent terms: is a sulfur compound metabolic process; is a biosynthetic process
Child terms with annotated genes: sulfur amino acid biosynthetic process (17); S-adenosylmethionine biosynthetic process (4); glutathione biosynthetic process (3); lipoate biosynthetic process (1); coenzyme A biosynthetic process (6); thiamine-containing compound biosynthetic process (1); alkanesulfonate biosynthetic process (1); 3'-phosphoadenosine 5'-phosphosulfate biosynthetic process (1); hydrogen sulfide biosynthetic process (1); acyl-CoA biosynthetic process (11)
Aspect: biological process
Evidence codes: IDA direct assay

Genes annotated directly (1):
- cbs-1 (Cystathionine beta-synthase cbs-1): involved in, IDA PMID:22240119

Further genes annotated to more specific terms (45):
- T13G4.4 (Hcy-binding domain-containing protein)
- Y65B4A.8 (Cytidyltransferase-like domain-containing protein)
- sams-1 (putative S-adenosylmethionine synthase 1)
- sams-4 (putative S-adenosylmethionine synthase 4)
- sams-3 (putative S-adenosylmethionine synthase 3)
- T28F3.5 (acetyl-CoA carboxylase)
- T05G5.5 (Dephospho-CoA kinase)
- dlat-2 (2-oxoacid dehydrogenase acyltransferase catalytic domain-containing protein)
- metr-1 (putative methionine synthase)
- Y71H2AM.6 (DNA/pantothenate metabolism flavoprotein C-terminal domain-containing protein;Myotubularin phosphatase domain-containing protein)
- cysl-1 (Cysteine synthase 1)
- cbl-1 (cystathionine gamma-lyase;plant cystathionine gamma-synthase)
- sams-5 (putative S-adenosylmethionine synthase 5)
- pnk-4 (4'-phosphopantetheine phosphatase)
- cbs-2 (Putative cystathionine beta-synthase cbs-2)
- lias-1 (Lipoyl synthase, mitochondrial)
- dlat-1 (Dihydrolipoyllysine-residue acetyltransferase component of pyruvate dehydrogenase complex, mitochondrial)
- mthf-1 (putative methylenetetrahydrofolate reductase (NADPH))
- gclm-1 (GCS light chain)
- atf-4 (Transcription factor atf-4 homolog)
- F59A7.7 (Tryptophan synthase beta chain-like PALP domain-containing protein)
- F13B12.4 (Putative pyridoxal-phosphate dependent protein F13B12.4)
- pdha-1 (Pyruvate dehydrogenase E1 component subunit alpha;putative pyruvate dehydrogenase E1 component subunit alpha, mitochondrial)
- cyts-1 (Tryptophan synthase beta chain-like PALP domain-containing protein)
- acly-1 (putative ATP-citrate synthase)
- mlcd-1 (Malonyl-CoA decarboxylase, mitochondrial)
- F54D5.7 (putative glutaryl-CoA dehydrogenase, mitochondrial)
- gss-1 (Glutathione synthetase)
- cdo-1 (Cysteine dioxygenase 1)
- cth-2 (Putative cystathionine gamma-lyase 2)
- acly-2 (ATP-citrate synthase)
- pdhb-1 (Pyruvate dehydrogenase E1 component subunit beta, mitochondrial)
- tpk-1 (thiamine pyrophosphokinase 1)
- cysl-2 (Bifunctional L-3-cyanoalanine synthase/cysteine synthase)
- pnk-1 (Pantothenate kinase;pantothenate kinase)
- acs-19 (Acetyl-coenzyme A synthetase)
- cysl-3 (Cysteine synthase 3)
- gcs-1 (Glutamate--cysteine ligase)
- cth-1 (cystathionine gamma-lyase)
- ppcd-1 (Flavoprotein domain-containing protein)
- cysl-4 (Cysteine synthase)
- pod-2 (acetyl-CoA carboxylase;biotin carboxylase)
- pps-1 (Sulfate adenylyltransferase)
- mtrr-1 (Methionine synthase reductase)
- T25D3.3 (Tryptophan synthase beta chain-like PALP domain-containing protein)
